Organism: Caenorhabditis elegans
Source: Gene Ontology annotations
Aspect: molecular function
Evidence codes: IBA biological aspect of ancestor

Genes annotated directly (2):
- daz-1 (DAZ protein 1): enables, IBA
- F44A2.5 (MIF4G domain-containing protein): enables, IBA

GO term: translation activator activity
Any of a group of soluble proteins functioning in the activation of ribosome-mediated translation of mRNA into a polypeptide.
Identifier: GO:0008494
Parent terms: is a translation regulator activity
